ZNF540 (zinc finger protein 540)
Homo sapiens, ChEA3 tissue library, pancreas

Content: genes co-expressed with the factor in samples of this tissue

Co-expressed genes (300):
TMEM196, ELAVL4, NIPSNAP3B, QPCT, ETFDH, TBCC, ABCA5, ZNF582, SLC25A4, NDUFA5, PHYHIPL, ZCCHC18, TMEM17, CFC1, DLG2, SELENOK, DNAJC24, CCDC28A, PLPP5, RGS17, SCGN, ASB8, GPR42, KIF3A, CISD2,
SERGEF, BEX4, ICA1L, LLNLF-187D8.1, CEP15, CNRIP1, KBTBD6, TMEM59, VWDE, TTC8, RP11-111F5.5, DYNC2LI1, RBM11, RIC3, ARMCX1, TM2D3, CAMK2B, LAMTOR3, GALNT8, KRABD2, C2orf15, CD200, FFAR4, NPM2, PACRG,
NOVA1, BSCL2, GDAP1L1, NAA20, SNRPN, ZNF230, NCALD, SESN1, C18orf32, DHRS7, PRRT3, RGS9, SMIM8, ATP6V1G1, MICU3, NUCB2, RP5-1052I5.2, ZNF454, BEX2, DUSP26, DACH2, AGA, KRT222, TAGLN3, MAN1C1,
KCNMB2, MCEE, CFAP36, PEBP1, NUDT16L2P, RP11-420K14.2, ACVR1C, DUSP19, HCFC2, CPEB3, RAMAC, RADX, ICA1, FIS1, LINGO2, CPEB1, KBTBD7, APH1B, SLC17A6, KBTBD3, RPS6KA6, STMN2, APOBEC2, SIL1, GNPDA2,
BORCS7, SIX3, SNCB, NMNAT3, SURF2, FFAR2, KCNC2, NKIRAS1, CELF4, QDPR, TMEM14A, ANKS1B, ZNF397, ZNF181, CDC37L1, CRIPT, HOPX, SEC11C, TMEM117, SPATA4, LRPAP1, SPAG16, NHLRC3, FFAR1, B3GNT8,
PKIB, FAM153CP, SELENOT, TSPAN2, EDARADD, PLAGL1, NMRK1, TERF2IP, FFAR3, CALCB, CRBN, SVIP, TMEM242, MEAF6, NSG1, ESR1, BEX1, TMED6, ZPBP, ACTL6B, LYRM2, NAP1L5, BEX5, SLC25A53, PCP4,
CGRRF1, FOXP2, ZNF566, SPOP, TBC1D19, UBE2QL1, SMIM7, SGCE, HMGCLL1, AASDH, RP11-385J1.3, TASP1, SCOC, SYT14, DYNLT3, SLC35G2, OTULINL, RP11-236P24.1, WDR5B, PPIEL, MED31, ATP6V0B, ITFG1, ANKRD65, FAM229B,
IDNK, CTD-2165H16.3, SMPDL3A, PAK3, SCFD1, ANAPC16, TMBIM4, LRRC74BNL, LCA5L, TERB1, ARLN, RP11-724O16.1, EIF1B, HS6ST3, SLC36A4, PEMT, DCTN6, NOL4, GRIA2, LRRC9, ANKRA2, ENPP5, AARD, TATDN3, ZBED11,
TSR2, AQP4, COA5, SCG5, SREK1IP1, AMZ2P1, IRX2-DT, RNF180, KCNJ3, SGCZ, ZNF836, PTGES3P2, GAPDHP39, GNG7, ZNF10, CADM1, SNAP25, DNAJC12, C8orf76, VAMP4, CFAP95, RUFY3, NECAB1, UNC79, RALYL,
AIG1, ZNF253, PGAM2, SCP2, ATP6V1D, NSUN6, TUSC3, SLC46A3, COMMD9, FAM174A, TMEM60, RP13-93L13.2, CRADD, DHFR2, DDIT3, P4HTM, ZNF781, COX14, SLC25A14, AC016894.1, SNRPGP4, SCG3, RP11-154D6.2, ARG2, MTERF2,
ELAC1, ATL1, HELQ, AC009014.3, STXBP5L, ZFP14, C22orf39, RP11-33B1.1, RNF130, PYURF, NLGN1, GLRB, PAX6, CCDC110, GRM1, FAM174B, OGFOD1P1, TCEAL2, FANCF, USP27X, BTG3, FUCA1, ETFBKMT, HSD17B14, GNG4,
ZNF620, CYB5D2, MAPK10, TVP23B, WI2-1896O14.1, ATRAID, SLC7A4, SCGB2A1, GAS2, NR0B1, EPHX2, RRAGB, FUNDC2, NKAPL, ANGPTL5, CYSTM1, RPH3AL, RORB, GABARAP, EID1, RAB3C, DPP6, RPL10P3, ACTBP8, RIPPLY2
